adult doublesex TN1D (male) neuron
Drosophila melanogaster, Alliance of Genome Resources curated wild-type expression

TN1 neuron that projects mostly anteriorly into the dorsal prothoracic neuromere with a branch also projecting posteriorly into the dorsal mesothoracic neuromere (Shirangi et al., 2016). It has more medially-directed extensions that TN1C (Shirangi et al., 2016). There are approximately six of these cells per organism (Lillvis et al., 2024).

Identifier: FBbt:00048103
Synonyms: dsx-TN1D
Parent terms: is a adult doublesex TN1 (male) neuron

Genes expressed here (1):
- fru (fruitless): (adult stage, in situ reporter) PMID:38295797
